MLN8054
Homo sapiens, DSigDB

Evidence: ChEMBL activity

Targets (2):
- AURKB (aurora kinase B)
- AURKA (aurora kinase A)
